'de novo' pyrimidine nucleobase biosynthetic process
Drosophila melanogaster, Gene Ontology annotations

The chemical reactions and pathways resulting in the formation of pyrimidine nucleobases, 1,3-diazine, organic nitrogenous bases, beginning with the synthesis of a pyrimidine ring from simpler precursors.

Identifier: GO:0006207
Synonyms: 'de novo' pyrimidine base anabolism; 'de novo' pyrimidine base biosynthesis; 'de novo' pyrimidine base biosynthetic process; 'de novo' pyrimidine base formation; 'de novo' pyrimidine base synthesis
Parent terms: is a pyrimidine nucleobase biosynthetic process
Aspect: biological process
Evidence codes: IBA biological aspect of ancestor; IC inferred by curator; IEA electronic annotation; IMP mutant phenotype; ISS sequence or structural similarity

Genes annotated directly (6):
- r (rudimentary): involved in, IMP PMID:4218218; IMP PMID:5004701; IEA; IBA
- Dhod (Dihydroorotate dehydrogenase): involved in, IEA; ISS; IBA
- Cmpk (Cytidine/uridine monophosphate kinase 1): involved in, IEA; ISS
- Ak1 (Adenylate kinase 1): involved in, ISS
- su(r) (suppressor of rudimentary): involved in, IEA
- r-l (rudimentary-like): involved in, IC PMID:6799747; IEA
